nuclear pore organization
Bos taurus, Gene Ontology annotations

A process that is carried out at the cellular level which results in the assembly, arrangement of constituent parts, or disassembly of the nuclear pore.

Identifier: GO:0006999
Synonyms: nuclear pore organisation
Parent terms: is a nucleus organization; is a protein-containing complex organization
Child terms with annotated genes: nuclear pore complex assembly (8)
Aspect: biological process
Evidence codes: IBA biological aspect of ancestor; IEA electronic annotation; ISS sequence or structural similarity

Genes annotated directly (4):
- NUP133 (nucleoporin 133): involved in, IEA
- NUP205 (nucleoporin 205): involved in, IBA
- SEH1L (SEH1 like nucleoporin): involved in, ISS
- TPR (translocated promoter region, nuclear basket protein): involved in, IEA

Further genes annotated to more specific terms (7):
- FXR1 (FMR1 autosomal homolog 1)
- NUP98 (nucleoporin 98 and 96 precursor)
- NUP107 (nucleoporin 107)
- NDC1 (NDC1 transmembrane nucleoporin)
- NUP153 (nucleoporin 153)
- RTN4 (reticulon 4)
- NUP93 (nucleoporin 93)
